GO term: positive regulation of mitotic sister chromatid separation
Species: Candida albicans SC5314
Database: Gene Ontology annotations
Description: Any process that activates or increases the frequency, rate or extent of mitotic sister chromatid separation.
Identifier: GO:1901970
Synonyms: activation of mitotic sister chromatid resolution; activation of sister chromatid separation during mitosis; positive regulation of mitotic sister chromatid resolution; positive regulation of sister chromatid separation during mitosis; up regulation of mitotic sister chromatid resolution; up regulation of mitotic sister chromatid separation
Parent terms: is a regulation of mitotic sister chromatid separation; is a positive regulation of chromosome separation
Regulates: positively regulates mitotic sister chromatid separation
Child terms with annotated genes: positive regulation of mitotic metaphase/anaphase transition (11); positive regulation of mitotic sister chromatid arm separation (1)
Aspect: biological process
Evidence codes: IEA electronic annotation

Genes annotated directly (2):
- CAALFM_C405340WA (anaphase promoting complex subunit): acts upstream of or within, IEA
- SDS22 (type 1 protein phosphatase-activating protein): acts upstream of or within, IEA

Further genes annotated to more specific terms (10):
CDC28 CDC23 CAALFM_CR10610CA CAALFM_C600260WA IPL1 RTS1 CDC5 GLC7 UBC4 CAALFM_C405220CA
